Organism: Mus musculus
Source: DoRothEA, low-confidence levels D and E
Confidence scale: A (highest, curated) to E (lowest, predicted from motifs or co-expression)

Confidence E, positive mode of regulation (690):
Or2t6 Dnm2 Greb1 Snx4 Acvr1 Klk1b5 Esco2 Card10 Cop1 Cdr2l Gfod1 Srbd1 Nova1 Plagl1 Gk2 Vopp1 Acadm Birc2 Jakmip2 Nedd4 Cenpc1 Olfm3 Fhad1 Dars2 Ndfip1
Slc4a8 Gfm1 Tcf4 Plekhs1 Ap5s1 Bak1 Pkdrej Tnpo3 Dydc2 Zbtb7c Vmn1r235 Zfp82 Baz1a Nps Sec16b Ubd Net1 Btbd3 Srgap3 Rcan1 Aadat Plod3 Pdc Hoxa11 Coq9
Radil Serpinb3b Msra Sytl5 Heph Stard13 Or13c9 Fam13c Rsrc1 Fcrl2 Psd3 Sgip1 4921504E06Rik BC048671 Sppl2c Ano2 Nf1 Ermard Strip2 Klk1b8 Il33 Cog5 Or6c6 Fryl Capn9
Cnbd1 Acta2 Abcb5 Evi2b Alcam Pdcl Lgals4 Apcs Fez2 Srr Xxylt1 Amph Dock9 Hoxa9 Srpk2 Hoxd13 Serpinb3c Klk1b26 Acsl1 Or2a56 Bend6 Tesk2 Exoc4 Or4a78 Spaca7
Celf6 Mobp Dis3l2 Tead2 Cep192 Runx1t1 Ppm1k Srsf11 Gzmb Lox Or5d14 Morn1 Sox4 Dnmt1 Zng1 Pbrm1 Pde4d Ctsg Mvk Atp6v1e1 Ddx19b Rsrc2 Galnt10 Slc4a4 Colq
Defb22 Taf1a Or6c6b Slc7a2 Mid2 Mcmbp Zfp280b Meis2 Defb36 Rai14 Sox6 Rtn3 Or10h28 Gripap1 Laptm4a Dixdc1 Spmap2 Homez Hcrt Or2d2 Ralgapa1 Glul Parpbp Zmym2 Swt1
Ugt1a10 Apol11b Pcdhb8 Ptprn Or5ac20 Mgst3 Traf4 Flrt3 Klk1b24 Apol11a Arhgap11a Tmem201 Zfp691 G6pc2 Or5k1 Stam Atoh1 Opa3 Klk1b11 Ebf4 Myef2 Apol9b Rspo2 Hdac4 Tysnd1
Accsl Slc25a25 Echdc1 Zic3 Adam2 Or5t9 Mrtfb Amz1 Elf2 Atp13a5 Abcc1 Spen Slc9b1 Cdh22 Sub1 Lipa Ppp1r1c Cux2 Rnf220 Arhgap32 Fn1 Kcnj15 Mon2 Pabpc4l Alas2
Ninl Sugt1 Taok3 Or5ac17 Or11h6 Xdh Ly86 Zfp239 Or5t17 Cacnb1 Hpgds Cttnbp2 Kat14 Dip2b Blzf1 Nrxn3 Pctp Rps19 Awat2 Or4a73 Epha7 Apol10a Atrip Ifrd1 Cst9
Tmem150b Evi2 Dnpep Ccnb3 Cntn4 Zeb1 Nfib Mbtps2 Pskh1 Tfip11 Cep290 Azi2 Tox Lrrc8b Serpine2 Ptk7 Nbeal1 Apol9a Dctn5 Zc3h11d Clcf1 Brd3 Astn1 Mrpl57 Usp6nl
Thbs1 Maea Hemgn Neb Cemip2 Hs6st2 Cfap69 Oas3 Abhd3 Strc Apol10b Slc35a3 Slc5a12 Epb41l2 Klk1b16 Abi2 Galnt12 Ermardl2 Mark3 Dus4l Aacs Zfp512b Sim1 Pcdhb4 Lhx3
Lrrc37a Scmh1 Tbck Gja8 Or51f1d Hacd3 Clic5 Erg Isx Zfp457 Kif12 Mtus1 Anks1b Capn2 Slfn4 Scand1 Cox18 Ier3 Os9 Semg1 Epb41l1 Cylc1 Polh Arf2 Eef2kmt
Alpk1 Klhl32 Fam131a Ell3 Or52l1 Serpinb11 Nicn1 Frk Coq7 Abl2 Tmx2 Ppp1r12b Bdnf Or4a80 Spata31d1d Clgn Cep83 Hps4 Enox1 Naif1 Il19 Gbf1 Acaca Adgrf3 Serinc4
Il23r Ptpn4 Pcm1 Wee1 Cstdc2 Pou3f4 Ugt1a9 Bmp4 Klk1b27 Chst10 Lnx1 Igf2bp3 Wrn Nfix Slc35a1 Slfn2 Ndn Krtap9-5 Mro Il11ra1 Gzmc Il11ra2 Setd4 Unc93a2 Ticrr
Bap1 Spata31d1c Ppp3cc Or2a14 Setdb1 Snx29 Zmiz1 Ddx39a Hoxb13 Cyrib Themis Defb21 Aldh8a1 Ubap2 Rit2 Sephs2 Mmab Zmiz2 Cby2 Prkag2 Rspo1 Farsb Or5d36 Klk1 Asxl1
Ankrd40 Dnajb5 D8Ertd738e Elac2 Uty Duoxa1 Slc45a3 Htr3b Slc25a37 Cyp2e1 Nufip1 Rbm4 Gmppa Hexa Or2a54 Spata31d1a Cggbp1 Aspm Krtap10-4 Nat10 Gypa Or5k1b Esrrg Taf3 Zscan2
Zfp839 Rad17 Rhobtb1 Stk31 Rprd1b Rtn1 Nfatc2ip Svs3a Krit1 Hdgf H3c10 Fbxo4 Nek11 Hoxa10 Fbf1 Klk1b9 Il10rb Rabgap1l Fbxo27 Cldnd1 Nploc4 Ccdc70 Pbk Bcorl1 Rbbp8
Rad51ap2 Slfn3 Pmp22 Klk1b21 Thsd7a Nfia Dmrtc2 Plk5 Rptn Nf2 Prkcz Col14a1 Caap1 Atm Serpinb3d Mitf Sepsecs Ptprb Bmp10 Pglyrp2 Zfp513 Ddx19a Zfp738 Rchy1 Klk1b4
Fhl2 C2 Padi3 Slc22a5 Slc51a Wbp1l Cacna1a Adam17 Aspa Entrep1 Prok1 Colgalt2 Itprid2 Tnfrsf21 Lgi4 Yipf4 Spata31d1b Lrrn4 Gpd2 Slf1 Zfp553 Nceh1 Or5ac19 Defb15 Xpr1
Ugt1a8 Bpifa3 Tnfrsf11a Svs3b Selp Dnd1 Or6c68 Elk4 Spink8 Gucy2c Pcdhb6 Hypk Ddx42 Dhx15 Gpbp1l1 Defb34 Bok Nrxn1 Lef1 Tgfbrap1 Zfp953 Pcdhb11 Klk1b22 Plekhm3 Wdfy3
Noxred1 Shox2 Sema4d Myh11 Synrg Atp5f1b Dync1h1 Vmn1r234 Atp2c2 Mthfd2l N4bp2l2 Brs3 Abtb3 Glrx3 Iars2 Hgsnat Dmpk Vmn1r233 Mroh6 Tjp2 CK137956 Vmn1r237 Cenpl Lyzl4 Csn3
Defb26 Aanat Ido1 Lta4h Or5ac16 H2az2 St8sia6 Dkkl1 Hoxc11 Fbxl22 Lbhd1 Impdh2 Slc22a21 Svbp Tekt5 Depdc5 Ankfy1 Krtap5-2 Serinc1 Psme4 Rab5b Hdac9 E2f5 Smim8 Tspan18
Dmd Sel1l3 Otop2 Sgcz Brwd3 Commd5 Dppa4 Six6 Tceal1 Fxyd7 Reep3 B230219D22Rik Paip2b Gmps Osbp Vmn1r236 Glb1l3 Pkd1l2 Med14 Pycard Spart Kctd8 Prdm15 Ccdc88c Map2k1
Plppr1 Lingo3 Kif13b Usp40 Zic5 Jag1 Poll Srrm1 Vps13c Stil Trpm3 Chic1 Clec4d Sec22a Pnma5 Nudt12 Hhat Cul4b Ercc1 Ssu2 C2cd2 Asf1b Mlst8 Crppa Serpinb3a
Sulf1 Aurkb Cacna1d Ston2 Ralgapa2 Fancm Prss12 Ppox Slfn1 Ect2l Itgb6 Adra1b Or6c6c Tafa1 Itgb2 Or13c3 Nrxn2 Or5t5 Tpte Chd9 Cdh26 Tbx22 Bag6 Anp32a Phax
Hoxc13 Nrbp2 Cr1l Krtap10-10 Lgr6 Elmo2 Lca5 Stim1 Dlg5 Bcas1 Tdrd3 Uncx Or51f1 Ska1 Nod1 Hoxb9 A1cf Ctnnal1 Tfap2a Unc93a Epm2aip1 Zfp595 Slc17a4 Med19 Adam30
Mycbp2 Tmem109 Ptprq Ilf2 Ltbp4 Trio Cdk2ap1 Pcdhb10 Klk1b1 Or4a39 Aars1 Gorasp1 Adam28 Or51f1e Pcdhb12 Duoxa2 Pth Slco1b2 Cfb Golga5 Palb2 Klk1b3 Serpina7 Chn2 Txnrd3
Plek Bdp1 Krtap8-1 Lsmem1 Avpr1b Dlg2 Ndufb6 Kif3a Or2d2b Krr1 Zfp711 Enpp5 Cpb1 Mroh7 Muc17

Transcription factor: Hoxa13 (homeobox A13)
